Transcription factor: PROX1 (prospero homeobox 1)
Species: Homo sapiens
Database: ChEA3 tissue library, muscle
Content: genes co-expressed with the factor in samples of this tissue

Co-expressed genes (300):
FILIP1, ESRRG, GAB1, ABLIM1, XPO4, QKI, DENND5B, MEF2A, CTNNA3, MYOZ2, TMEM245, ERBB4, KIF21A, MYLK3, TNIK, USP28, SMYD1, STRN, ACVR2B, ATP2A2, ATE1, POPDC1, MARK1, RAB3IP, RP11-849F2.7,
PDLIM5, RAPGEF2, FITM2, TMEM65, UBXN2B, MPDZ, MPPED2, CAMK2D, BTRC, PPP1R9A, RUNX1T1, PIAS1, CPEB4, FGD6, STOX2, BTF3L4P4, GCNT2, KDM3B, ALPK2, USP46, AKAP6, PWWP3B, RBM20, ARID2, KIAA1958,
GARNL3, MAGI1, CHD7, ABHD18, HDAC9, WNK1, STRBP, GUCY1A2, BPTF, ST3GAL6, KLHL24, BMPR1A, NUDT4, KIAA0232, GPRIN3, RALGPS1, PPP1R13B, RCAN2, TTBK2, CCDC141, HIPK3, YPEL2, ZNF704, MITF, NCOA2,
LNPEP, ZKSCAN2, GSK3B, ARHGEF9, TLCD4, ATF7IP, RYR2, VEZT, LMTK2, SNAP91, SLC35F1, PKP2, CADPS, LRRTM3, ZDBF2, CACNB2, RNF115, PCM1, RBFOX2, MYOM1, KRABD2, HOMER1, NHLRC2, MED12L, PPP1R12B,
RNPC3, OTOGL, FHOD3, CLASP1, STRIP2, MLLT10, RP11-415D17.1, DMD, ENTREP1, DZIP3, NPY6RP, TET2, LNX2, GREB1, RMND5A, SEMA6D, TRIM24, CHN2, HDAC1P2, DYRK1A, PRSS42P, HELZ, PPP1R14C, MYOCD, PANK1,
TECRL, PBX1, CXXC4, FAM135A, DYRK2, ZNF606, ELF2, DOP1A, LCOR, SPHKAP, ZNF418, E2F8, MPHOSPH9, ERC2, DENND1B, NAA25, DPF3, FPGT-TNNI3K, PLN, DUSP16, EPM2AIP1, NEBL, HDIP1, PRICKLE1, EPHA4,
DNMT3A, LAPTM4B, FBXO38, RP11-93L14.1, GCOM1, PIK3R3, POU2F1, FREM2, ST6GAL1, OXNAD1, DLG2, DISC1, PCCA, BACH2, NSD1, ZNF780B, GREB1L, BRD10, FRY, AC024067.1, KLHL3, UGP2, KAT6B, ATP1B1, MTUS2,
SSBP2, XPNPEP3, ZNF827, ATP5F1B, MAPK4, CELF1, SYDE2, ANK2, JAK2, TAS2R15P, EMSY, TTN, RP11-415I12.2, OPA1, TFDP2, CYP2J2, KIF13A, RP11-73M18.11, RP11-82O19.2, ZNF134, PPP2R5A, CUX2, PTPN4, RP11-33B1.1, AC080125.1,
AP5M1, ICA1, SORBS2, SCAF8, YAF2, ITSN2, DIP2B, NLK, CORIN, PEX1, G3BP2, ZNF608, MTPAP, ZNF33A, AMY2B, RNF150, RPL7L1P10, ZFPM2, TJP1, HERC1, IRGQ, ZNF776, EPS15, NIPBL, MRTFB,
ZBTB37, RALGAPA1, ATAD2B, CDK8, DPY19L2P1, SLC8A1, SETD2, SP4, USP47, ABAT, STAG3L4, SLMAP, BMP5, PLXNA4, EPB41L4A, HCN4, WDR33, LDB3, ARHGAP5, RBM12B, LMBR1, NREP, MTR, GCNT2P1, MGA,
RICTOR, DICER1, EDDM3DP, RP11-383J24.2, AC013461.1, METTL25, DNAJC5G, PIAS2, CASZ1, RPL9P16, RBM24, PLAGL2, FRMD3, MTCO1P46, PPARGC1B, STARD7, RP11-667M19.9, ERMP1, MBTD1, TBX20, POPDC2, TOGARAM1, FIGN, HECTD4, EDDM3A,
SYT9, MRPS30, GATAD2B, AC006978.6, CSRP3, LCORL, PLCL2, AGO4, C1GALT1P1, KDM6A, TNRC6B, XPR1, DBT, ATP5F1A, ZNF808, SSH2, HSPB7, C5orf22, EDDM3B, PRKAA2, KMT5B, EXOC6B, BAZ2B, PPP1R1C, ARHGAP42
